Set: 14678979-figure3a
Species: Homo sapiens
Database: Harmonizome dataset GeneSigDB Published Gene Signatures
Study: PMID:14678979
Link: http://genesigdb.org/genesigdb/signaturedetail.jsp?signatureId=14678979-figure3a
Set type: PubMedID
Association: gene-PubMedID associations by PubMedID of publication reporting gene signature
Measurement: association by data aggregation

Genes (10):
CDC14A, DLX4, DNAJC8, EGR2, FNTA, MATR3, MFAP1, ROCK1, RPA1, SMARCA5
